Organism: Saccharomyces cerevisiae S288C
Source: Gene Ontology annotations
Aspect: cellular component
Evidence codes: IBA biological aspect of ancestor; IDA direct assay

Genes annotated directly (1):
- ISY1 (Isy1p): part of, IDA PMID:10094305; IBA

Further genes annotated to more specific terms (3):
- PRP22 (DEAH-box ATP-dependent RNA helicase PRP22)
- SLU7 (mRNA splicing protein SLU7)
- PRP18 (mRNA splicing protein PRP18)

GO term: post-spliceosomal complex
A spliceosomal complex that is formed following the second splicing event and contains the spliced product, the excised intron, and three snRNPs, including U5.
Identifier: GO:0071020
Parent terms: is a spliceosomal complex
Child terms with annotated genes: U2-type post-spliceosomal complex (3)
